# CHEMBL1090356

Organism: Homo sapiens
Source: DSigDB
Evidence: kinase inhibitor profiling, Roche panel

Targets (3):
- FRK (fyn related Src family tyrosine kinase): Ki 6.30957 nM
- LYN (LYN proto-oncogene, Src family tyrosine kinase): Ki 10.0 nM
- MAPK9 (mitogen-activated protein kinase 9): Ki 10.0 nM
